Disease: hereditary Wilms' tumor
Species: Rattus norvegicus
Database: Rat Genome Database disease ontology annotations
Description: A nephroblastoma that results in either bilateral disease or a family history of Wilms' tumour.
Identifier: DOID:5183
Synonyms: hereditary Wilms' tumour; WT1
Parent terms: is a nephroblastoma
Child terms with annotated genes: Wilms Tumor 5 (1); Wilms Tumor 6 (1); Wilms Tumor 2 (1); Wilms Tumor 7 (1)
Evidence codes: ISO sequence orthology

Genes annotated directly (1):
- Ctr9 (CTR9 component of Paf1/RNA polymerase II complex): ISO from ClinVar PMID:25741868

Further genes annotated to more specific terms (4):
- H19 (H19 imprinted maternally expressed transcript)
- Pou6f2 (POU class 6 homeobox 2)
- Rest (RE1-silencing transcription factor)
- Trim28 (tripartite motif-containing 28)
